PSTPIP2 (Homo sapiens): relations recorded in curated interaction databases

PSTPIP2 interacts with AATK (IntAct/BioGRID) [PMID 35384245]; ANPEP (BioGRID) [PMID 34709727]; CCNF (BioGRID) [PMID 36114006]; CDC5L (IntAct/BioGRID) [PMID 20467437]; CFTR (IntAct) [PMID 36012204]; DNAJC5 (IntAct/BioGRID) [PMID 29997244]; DPP4 (BioGRID) [PMID 34709727]; EGFR (IntAct/BioGRID) [PMID 35384245]; ENG (IntAct/BioGRID) [PMID 31540324]; ERBB2 (IntAct/BioGRID) [PMID 35384245]; FGFR1 (IntAct/BioGRID) [PMID 35384245]; FGFR4 (IntAct/BioGRID) [PMID 35384245]; GRB2 (IntAct/BioGRID) [PMID 19380743, 21706016]; IFITM1 (BioGRID) [PMID 34709727]; IFITM3 (BioGRID) [PMID 34709727]; KCNK3 (IntAct) [PMID 36012204]; KRT18 (BioGRID) [PMID 26871637]; LPXN (IntAct/BioGRID) [PMID 28514442, 33961781]; NTRK2 (IntAct/BioGRID) [PMID 35384245]; PTPN12 (IntAct/BioGRID/HPRD) [PMID 9804817, 27880917, 28514442, 28675297, 31980649, 33961781]; PTPN18 (IntAct/BioGRID/HPRD) [PMID 9804817, 27432908, 27880917, 28675297, 33961781]; PTPN22 (IntAct/BioGRID) [PMID 27432908, 27880917]; SENP8 (BioGRID) [PMID 35831314]; SHBG (BIND/HPRD) [PMID 15862967]; SHC1 (IntAct/BioGRID) [PMID 19380743].
PSTPIP2 interacts with STAU1 (BioGRID) [PMID 36232890]; STK38L (IntAct) [PMID 30108113]; TRIM25 (BioGRID) [PMID 29117863]; TRIM67 (BioGRID) [PMID 36215168]; TRMT5 (BioGRID) [PMID 35831314]; VAPA (IntAct/BioGRID) [PMID 28514442, 33961781].